Organism: Candida parapsilosis CDC317
Source: Gene Ontology annotations
Aspect: biological process
Evidence codes: IEA electronic annotation

Genes annotated directly (1):
- NUF2 (kinetochore-associated Ndc80 complex subunit): acts upstream of or within, IEA

GO term: initial mitotic spindle pole body separation
The release of duplicated mitotic spindle pole bodies (SPBs) that begins with the nucleation of microtubules from each SPB within the nucleus, leading to V-shaped spindle microtubules. Interpolar microtubules that elongate from each pole are interconnected, forming overlapping microtubules. Capturing and antiparallel sliding apart of microtubules promotes the initial separation of the SPB.
Identifier: GO:0000073
Parent terms: is a spindle pole body separation; is a mitotic cell cycle process; part of mitotic spindle formation (spindle phase one); part of mitotic spindle pole body organization
